SPAM1
Homo sapiens, miEAA, miRTarBase mature

microRNAs (22):
- hsa-miR-1272
- hsa-miR-1273h-3p
- hsa-miR-1322
- hsa-miR-1827
- hsa-miR-2682-5p
- hsa-miR-3164
- hsa-miR-3166
- hsa-miR-34a-5p
- hsa-miR-34b-5p
- hsa-miR-34c-5p
- hsa-miR-3609
- hsa-miR-449a
- hsa-miR-449b-5p
- hsa-miR-449c-5p
- hsa-miR-4514
- hsa-miR-4692
- hsa-miR-4771
- hsa-miR-5197-3p
- hsa-miR-548ah-5p
- hsa-miR-548az-5p
- hsa-miR-548t-5p
- hsa-miR-6820-3p
